# negative regulation of regulatory T cell differentiation

Organism: Bos taurus
Source: Gene Ontology annotations
Aspect: biological process
Evidence codes: IEA electronic annotation; ISS sequence or structural similarity

Any process that stops, prevents, or reduces the rate of differentiation of regulatory T cells.

Genes annotated directly (2):
- CTLA4 (cytotoxic T-lymphocyte associated protein 4): involved in, IEA
- IRF1 (interferon regulatory factor 1): involved in, IEA; ISS

Identifier: GO:0045590
Synonyms: down regulation of regulatory T cell differentiation; down-regulation of regulatory T cell differentiation; downregulation of regulatory T cell differentiation; negative regulation of regulatory T lymphocyte differentiation; negative regulation of regulatory T-cell differentiation; negative regulation of regulatory T-lymphocyte differentiation
Parent terms: is a negative regulation of T cell differentiation; is a regulation of regulatory T cell differentiation
Regulates: negatively regulates regulatory T cell differentiation
